# Chemokine signaling pathway(Mus musculus)

Organism: Mus musculus (genes given as human orthologs)
Source: Harmonizome dataset WikiPathways Pathways 2014
Set type: pathway

Genes (165):
ADCY1, ADCY2, ADCY3, ADCY4, ADCY5, ADCY6, ADCY7, ADCY8, ADCY9, AKT1, AKT2, AKT3, ARRB1, ARRB2, BCAR1, BRAF, CCL1, CCL11, CCL13, CCL17, CCL19, CCL2, CCL20, CCL21, CCL22,
CCL24, CCL25, CCL27, CCL28, CCL3L3, CCL4, CCL5, CCR1, CCR10, CCR2, CCR3, CCR4, CCR5, CCR6, CCR7, CCR8, CCR9, CHUK, CRK, CRKL, CSK, CX3CL1, CX3CR1, CXCL10, CXCL12,
CXCL13, CXCL14, CXCL16, CXCL2, CXCL3, CXCL6, CXCR1, CXCR2, CXCR3, CXCR4, CXCR5, CXCR6, DOCK2, ELMO1, FGR, FOXO3, GNAI1, GNAI2, GNAI3, GNB1, GNB2, GNB3, GNB4, GNB5, GNG10,
GNG11, GNG12, GNG13, GNG2, GNG3, GNG4, GNG5, GNG7, GNG8, GNGT1, GNGT2, GRB2, GRK1, GRK2, GRK4, GRK5, GRK6, GSK3A, GSK3B, HCK, HRAS, IKBKB, IKBKG, ITK, JAK2,
JAK3, KRAS, LOC648044, LYN, MAP2K1, MAPK1, MAPK3, NCF1, NFKB1, NFKBIA, NFKBIB, NRAS, PAK1, PARD3, PF4, PIK3CA, PIK3CB, PIK3CD, PIK3CG, PIK3R1, PIK3R2, PIK3R3, PIK3R5, PLCB1, PLCB2,
PLCB3, PLCB4, PREX1, PRKACA, PRKACB, PRKCB, PRKCD, PRKCZ, PRKX, PTK2, PTK2B, PXN, RAC1, RAC2, RAF1, RAP1A, RAP1B, RASGRP2, RELA, RHOA, ROCK1, ROCK2, SHC1, SHC2, SHC3,
SHC4, SOS1, SOS2, STAT1, STAT2, STAT3, STAT5B, TIAM1, TIAM2, VAV1, VAV2, VAV3, WAS, XCL1, XCR1

Link: http://www.wikipathways.org/instance/WP2292_r82877
